# Menorrhagia

Organism: Homo sapiens
Source: Human Phenotype Ontology gene annotations

Prolonged and excessive menses at regular intervals in excess of 80 mL or lasting longer than 7 days.

Genes with this phenotype in their diseases (43):
- VWF (von Willebrand factor): von Willebrand disease 1 (OMIM:193400); von Willebrand disease 2 (OMIM:613554); von Willebrand disease 3 (OMIM:277480)
- FYB1 (FYN binding protein 1): thrombocytopenia 3 (OMIM:273900, 2/2)
- GGCX (gamma-glutamyl carboxylase): Hereditary combined deficiency of vitamin K-dependent clotting factors (ORPHA:98434, occasional)
- RASGRP2 (RAS guanyl releasing protein 2): platelet-type bleeding disorder 18 (OMIM:615888, 1/1)
- PLAU (plasminogen activator, urokinase): Quebec platelet disorder (OMIM:601709)
- F7 (coagulation factor VII): congenital factor VII deficiency (OMIM:227500, 1/1); Congenital factor VII deficiency (ORPHA:327, frequent)
- ANO6 (anoctamin 6): Scott syndrome (ORPHA:806, occasional)
- GP1BA (glycoprotein Ib platelet subunit alpha): Bernard-Soulier syndrome, type A2, autosomal dominant (OMIM:153670, 2/2); Bernard-Soulier syndrome (ORPHA:274, frequent); Bernard-Soulier syndrome (OMIM:231200)
- DTNBP1 (dystrobrevin binding protein 1): Hermansky-Pudlak syndrome 7 (OMIM:614076, 1/1)
- HPS4 (HPS4 biogenesis of lysosomal organelles complex 3 subunit 2): Hermansky-Pudlak syndrome 4 (OMIM:614073, 3/3)
- BLOC1S3 (biogenesis of lysosomal organelles complex 1 subunit 3): Hermansky-Pudlak syndrome 8 (OMIM:614077, 2/4)
- SLFN14 (schlafen family member 14): platelet-type bleeding disorder 20 (OMIM:616913)
- MCFD2 (multiple coagulation factor deficiency 2, ER cargo receptor complex subunit): Combined deficiency of factor V and factor VIII (ORPHA:35909, occasional); factor 5 and Factor VIII, combined deficiency of, 2 (OMIM:613625)
- VKORC1 (vitamin K epoxide reductase complex subunit 1): Hereditary combined deficiency of vitamin K-dependent clotting factors (ORPHA:98434, occasional)
- SLC37A4 (solute carrier family 37 member 4): Glycogen storage disease due to glucose-6-phosphatase deficiency type Ib (ORPHA:79259, occasional)
- LRP6 (LDL receptor related protein 6): autosomal dominant osteopetrosis 4 (OMIM:621449, 1/1)
- PTPRJ (protein tyrosine phosphatase receptor type J): thrombocytopenia 10 (OMIM:620484, 1/1)
- DIAPH1 (diaphanous related formin 1): autosomal dominant nonsyndromic hearing loss 1 (OMIM:124900, 1/8)
- PRKACG (protein kinase cAMP-activated catalytic subunit gamma): platelet-type bleeding disorder 19 (OMIM:616176, 1/1)
- GP9 (glycoprotein IX platelet): Bernard-Soulier syndrome (ORPHA:274, frequent); Bernard-Soulier syndrome (OMIM:231200)
- F13B (coagulation factor XIII B chain): Congenital factor XIII deficiency (ORPHA:331, occasional)
- PPP2R5C (protein phosphatase 2 regulatory subunit B'gamma): Houge-Janssens syndrome 4 (OMIM:621185, 1/21)
- TPM4 (tropomyosin 4): bleeding disorder, platelet-type, 25 (OMIM:620486, 5/6)
- F11 (coagulation factor XI): Congenital factor XI deficiency (ORPHA:329, frequent)
- F5 (coagulation factor V): congenital factor V deficiency (OMIM:227400); Congenital factor V deficiency (ORPHA:326, occasional)
- GP6 (glycoprotein VI platelet): platelet-type bleeding disorder 11 (OMIM:614201)
- SERPINE1 (serpin family E member 1): Congenital plasminogen activator inhibitor type 1 deficiency (ORPHA:465, frequent); congenital plasminogen activator inhibitor type 1 deficiency (OMIM:613329)
- GNE (glucosamine (UDP-N-acetyl)-2-epimerase/N-acetylmannosamine kinase): thrombocytopenia 12 with or without myopathy (OMIM:620757, 5/5)
- F8 (coagulation factor VIII): Bleeding disorder in hemophilia A carriers (ORPHA:177926, frequent); Severe hemophilia A (ORPHA:169802, occasional)
- ITGA2B (integrin subunit alpha 2b): Glanzmann thrombasthenia 1 (OMIM:273800); Glanzmann thrombasthenia (ORPHA:849, occasional)
- F13A1 (coagulation factor XIII A chain): Congenital factor XIII deficiency (ORPHA:331, occasional)
- F2 (coagulation factor II, thrombin): congenital prothrombin deficiency (OMIM:613679); Congenital factor II deficiency (ORPHA:325, occasional)
- NBEAL2 (neurobeachin like 2): gray platelet syndrome (OMIM:139090)
- PRLR (prolactin receptor): familial hyperprolactinemia (OMIM:615555, 1/3); Familial hyperprolactinemia (ORPHA:397685, occasional)
- ITGB3 (integrin subunit beta 3): bleeding disorder, platelet-type, 24 (OMIM:619271, 1/1); Glanzmann thrombasthenia (ORPHA:849, occasional); Glanzmann thrombasthenia 2 (OMIM:619267, 11/11)
- F10 (coagulation factor X): congenital factor X deficiency (OMIM:227600); Congenital factor X deficiency (ORPHA:328, occasional)
- BLOC1S5 (biogenesis of lysosomal organelles complex 1 subunit 5): Hermansky-Pudlak syndrome 11 (OMIM:619172, 1/2)
- FLI1 (Fli-1 proto-oncogene, ETS transcription factor): bleeding disorder, platelet-type, 21 (OMIM:617443, 1/1)
- HPS5 (HPS5 biogenesis of lysosomal organelles complex 2 subunit 2): Hermansky-Pudlak syndrome 5 (OMIM:614074, 1/3)
- APOLD1 (apolipoprotein L domain containing 1): bleeding disorder, vascular-type (OMIM:620715, 3/3)
- LMAN1 (lectin, mannose binding 1): Combined deficiency of factor V and factor VIII (ORPHA:35909, occasional)
- MYH9 (myosin heavy chain 9): macrothrombocytopenia and granulocyte inclusions with or without nephritis or sensorineural hearing loss (OMIM:155100); MYH9-related syndromic thrombocytopenia (ORPHA:182050, frequent)
- GP1BB (glycoprotein Ib platelet subunit beta): Bernard-Soulier syndrome (ORPHA:274, frequent); Bernard-Soulier syndrome (OMIM:231200)

Identifier: HP:0000132
Synonyms: Abnormally heavy bleeding during menstruation; Abnormally heavy periods; Hypermenorrhea
Parent terms: is a Abnormality of the menstrual cycle; is a Abnormal bleeding
